EEF2K (eukaryotic elongation factor 2 kinase)
Homo sapiens, KEA3, PhosphoSitePlus 2021 library

Content: substrates from PhosphoSitePlus

Substrates (3):
- EEF2 (eukaryotic translation elongation factor 2)
- PKM (pyruvate kinase M1/2)
- EEF2K (eukaryotic elongation factor 2 kinase)
